Organism: Danio rerio
Source: Alliance of Genome Resources disease annotations
Evidence codes: IEA electronic annotation

Associated genes (130):
- mhc1zda (major histocompatibility complex class I ZDA): implicated via orthology, IEA based on HFE (Hsa)
- pdgfd (platelet derived growth factor d): marker via orthology, IEA based on Pdgfd (Rno)
- ccl35.2 (chemokine (C-C motif) ligand 35, duplicate 2): implicated via orthology, IEA based on Ccl2 (Rno)
- ltb4r (leukotriene B4 receptor): implicated via orthology, IEA based on Ltb4r (Rno)
- hspg2 (heparan sulfate proteoglycan 2): marker via orthology, IEA based on HSPG2 (Hsa)
- lum (lumican): implicated via orthology, IEA based on LUM (Hsa)
- robo1 (roundabout, axon guidance receptor, homolog 1 (Drosophila)): marker via orthology, IEA based on Robo1 (Rno)
- nampt4.1 (nicotinamide phosphoribosyltransferase 4, tandem duplicate 1): marker via orthology, IEA based on NAMPT (Hsa)
- myh9b (myosin, heavy chain 9b, non-muscle): marker via orthology, IEA based on Myh9 (Rno)
- ucp2 (uncoupling protein 2): implicated via orthology, IEA based on UCP2 (Hsa)
- mhc1zba (major histocompatibility complex class I ZBA): implicated via orthology, IEA based on HFE (Hsa)
- ptgis (prostaglandin I2 (prostacyclin) synthase): implicated via orthology, IEA based on PTGIS (Hsa), Ptgis (Rno)
- zmp:0000001138 (zmp:0000001138): marker via orthology, IEA based on B2M (Hsa)
- heyl (hes related family bHLH transcription factor with YRPW motif like): marker via orthology, IEA based on Heyl (Rno)
- mycb (MYC proto-oncogene, bHLH transcription factor b): marker via orthology, IEA based on Myc (Rno)
- nampt1 (nicotinamide phosphoribosyltransferase 1): marker via orthology, IEA based on NAMPT (Hsa)
- serpine1 (serpin peptidase inhibitor, clade E (nexin, plasminogen activator inhibitor type 1), member 1): marker via orthology, IEA based on Serpine1 (Rno)
- agt (angiotensinogen): implicated via orthology, IEA based on AGT (Hsa)
- myca (MYC proto-oncogene, bHLH transcription factor a): marker via orthology, IEA based on Myc (Rno)
- tgfbr2a (transforming growth factor beta receptor 2a): marker via orthology, IEA based on Tgfbr2 (Rno)
- uts2a (urotensin 2, alpha): marker via orthology, IEA based on UTS2 (Hsa)
- smad3b (SMAD family member 3b): marker via orthology, IEA based on Smad3 (Rno)
- b2m (beta-2-microglobulin): marker via orthology, IEA based on B2M (Hsa)
- myh9a (myosin, heavy chain 9a, non-muscle): marker via orthology, IEA based on Myh9 (Rno)
- hgfb (hepatocyte growth factor b): marker via orthology, IEA based on HGF (Hsa)
- ccl38.1 (chemokine (C-C motif) ligand 38, duplicate 1): implicated via orthology, IEA based on CCL2 (Hsa), Ccl2 (Rno)
- xdh (xanthine dehydrogenase): implicated via orthology, IEA based on XDH (Hsa)
- ptgdsb.2 (prostaglandin D2 synthase b, tandem duplicate 2): implicated via orthology, IEA based on PTGDS (Hsa)
- mhc1uma (major histocompatibility complex class I UMA): implicated via orthology, IEA based on HFE (Hsa)
- prl (prolactin): implicated via orthology, IEA based on PRL (Hsa)
- smad3a (SMAD family member 3a): marker via orthology, IEA based on Smad3 (Rno)
- cflara (CASP8 and FADD like apoptosis regulator a): marker via orthology, IEA based on Cflar (Rno)
- ctss1 (cathepsin S, ortholog 1): marker via orthology, IEA based on CTSS (Hsa)
- hp (haptoglobin): marker via orthology, IEA based on Hp (Rno)
- cd63 (CD63 molecule): marker via orthology, IEA based on CD63 (Hsa)
- itgav (integrin subunit alpha V): marker via orthology, IEA based on Itgav (Rno)
- csf3a (colony stimulating factor 3 (granulocyte) a): marker via orthology, IEA based on Csf3 (Rno)
- hgfa (hepatocyte growth factor a): marker via orthology, IEA based on HGF (Hsa)
- mhc1zca (major histocompatibility complex class I ZCA): implicated via orthology, IEA based on HFE (Hsa)
- agtr1a (angiotensin II receptor, type 1a): implicated via orthology, IEA based on AGTR1 (Hsa)
- il10 (interleukin 10): marker via orthology, IEA based on IL10 (Hsa)
- ccl38.6 (chemokine (C-C motif) ligand 38, duplicate 6): implicated via orthology, IEA based on CCL2 (Hsa), Ccl2 (Rno)
- vcam1b (vascular cell adhesion molecule 1b): marker via orthology, IEA based on VCAM1 (Hsa)
- tlr4ba (toll-like receptor 4b, duplicate a): implicated via orthology, IEA based on TLR4 (Hsa)
- itgb3a (integrin subunit beta 3a): marker via orthology, IEA based on Itgb3 (Rno)
- ctssl (cathepsin S, like): marker via orthology, IEA based on CTSS (Hsa)
- mmp9 (matrix metallopeptidase 9): implicated via orthology, IEA based on MMP9 (Hsa) | marker via orthology, IEA based on Mmp9 (Rno)
- tnfrsf11b (tumor necrosis factor receptor superfamily, member 11b): marker via orthology, IEA based on TNFRSF11B (Hsa)
- csf1rb (colony stimulating factor 1 receptor, b): marker via orthology, IEA based on Csf1r (Rno)
- ctss2.2 (cathepsin S, ortholog 2, tandem duplicate 2): marker via orthology, IEA based on CTSS (Hsa)
- cd40lg (CD40 ligand): marker via orthology, IEA based on CD40LG (Hsa)
- dusp1 (dual specificity phosphatase 1): marker via orthology, IEA based on Dusp1 (Rno)
- tnfb (tumor necrosis factor b (TNF superfamily, member 2)): implicated via orthology, IEA based on LTA (Hsa)
- mhc1zja (major histocompatibility complex class I ZJA): implicated via orthology, IEA based on HFE (Hsa)
- serpinf1 (serpin peptidase inhibitor, clade F (alpha-2 antiplasmin, pigment epithelium derived factor), member 1): implicated via orthology, IEA based on SERPINF1 (Hsa)
- csf1ra (colony stimulating factor 1 receptor, a): marker via orthology, IEA based on Csf1r (Rno)
- uts2b (urotensin 2, beta): marker via orthology, IEA based on UTS2 (Hsa)
- pparg (peroxisome proliferator-activated receptor gamma): implicated via orthology, IEA based on PPARG (Hsa)
- tgfbr1a (transforming growth factor, beta receptor 1 a): marker via orthology, IEA based on Tgfbr1 (Rno)
- ccn2a (cellular communication network factor 2a): marker via orthology, IEA based on Ccn2 (Rno)
- agtr1b (angiotensin II receptor, type 1b): implicated via orthology, IEA based on AGTR1 (Hsa) | marker via orthology, IEA based on Agtr1a (Rno)
- gnb3b (G protein subunit beta 3b): implicated via orthology, IEA based on GNB3 (Hsa)
- nampt3.1 (nicotinamide phosphoribosyltransferase 3, tandem duplicate 1): marker via orthology, IEA based on NAMPT (Hsa)
- cbl (Cbl proto-oncogene): marker via orthology, IEA based on Cbl (Rno)
- itgb3b (integrin subunit beta 3b): marker via orthology, IEA based on Itgb3 (Rno)
- hey1 (hes related family bHLH transcription factor with YRPW motif 1): marker via orthology, IEA based on Hey1 (Rno)
- parp1 (poly (ADP-ribose) polymerase 1): marker via orthology, IEA based on Parp1 (Rno)
- tgfbr2b (transforming growth factor beta receptor 2b): marker via orthology, IEA based on Tgfbr2 (Rno)
- il1fma (interleukin-1 family member A): implicated via orthology, IEA based on IL1RN (Hsa)
- nampt2 (nicotinamide phosphoribosyltransferase 2): marker via orthology, IEA based on NAMPT (Hsa)
- fgb (fibrinogen beta chain): implicated via orthology, IEA based on FGB (Hsa)
- si:ch73-208g10.1 (si:ch73-208g10.1): marker via orthology, IEA based on Icam1 (Rno)
- ccna2 (cyclin A2): marker via orthology, IEA based on Ccna2 (Rno)
- pla2g7 (phospholipase A2, group VII (platelet-activating factor acetylhydrolase, plasma)): marker via orthology, IEA based on PLA2G7 (Hsa)
- tgfb3 (transforming growth factor, beta 3): marker via orthology, IEA based on Tgfb3 (Rno)
- notch1b (notch receptor 1b): marker via orthology, IEA based on Notch1 (Rno)
- pgfa (placental growth factor a): marker via orthology, IEA based on PGF (Hsa)
- tfpi2 (tissue factor pathway inhibitor 2): marker via orthology, IEA based on Tfpi2 (Rno)
- ptpn1 (protein tyrosine phosphatase non-receptor type 1): implicated via orthology, IEA based on Ptpn1 (Rno) | marker via orthology, IEA based on Ptpn1 (Rno)
- foxo3a (forkhead box O3A): marker via orthology, IEA based on Foxo3 (Rno)
- vwf (von Willebrand factor): marker via orthology, IEA based on VWF (Hsa)
- hey2 (hes related family bHLH transcription factor with YRPW motif 2): marker via orthology, IEA based on Hey2 (Rno)
- prl2 (prolactin 2): implicated via orthology, IEA based on PRL (Hsa)
- postna (periostin, osteoblast specific factor a): marker via orthology, IEA based on Postn (Rno)
- nampt3.2 (nicotinamide phosphoribosyltransferase 3, tandem duplicate 2): marker via orthology, IEA based on NAMPT (Hsa)
- ctss2.1 (cathepsin S, ortholog2, tandem duplicate 1): marker via orthology, IEA based on CTSS (Hsa)
- mmp2 (matrix metallopeptidase 2): implicated via orthology, IEA based on MMP2 (Hsa) | marker via orthology, IEA based on Mmp2 (Rno)
- tnfa (tumor necrosis factor a (TNF superfamily, member 2)): implicated via orthology, IEA based on LTA (Hsa)
- lta (lymphotoxin alpha (TNF superfamily, member 1)): implicated via orthology, IEA based on LTA (Hsa)
- mhc1zea (major histocompatibility complex class I ZEA): implicated via orthology, IEA based on HFE (Hsa)
- rangap1a (RAN GTPase activating protein 1a): marker via orthology, IEA based on Rangap1 (Rno)
- mhc1zfa (major histocompatibility complex class I ZFA): implicated via orthology, IEA based on HFE (Hsa)
- gnb3a (G protein subunit beta 3a): implicated via orthology, IEA based on GNB3 (Hsa)
- igf1 (insulin like growth factor 1): marker via orthology, IEA based on IGF1 (Hsa)
- acvr1l (activin A receptor, type 1 like): marker via orthology, IEA based on Acvr1 (Rno)
- lcn15 (lipocalin 15): implicated via orthology, IEA based on PTGDS (Hsa)
- igf1ra (insulin like growth factor 1a receptor): marker via orthology, IEA based on Igf1r (Rno)
- selplg (selectin P ligand): implicated via orthology, IEA based on SELPLG (Hsa)
- pappab (pregnancy-associated plasma protein A, pappalysin 1b): marker via orthology, IEA based on PAPPA (Hsa)
- vcam1a (vascular cell adhesion molecule 1a): marker via orthology, IEA based on VCAM1 (Hsa)
- tgfbr1b (transforming growth factor, beta receptor 1 b): marker via orthology, IEA based on Tgfbr1 (Rno)
- rangap1b (Ran GTPase activating protein 1b): marker via orthology, IEA based on Rangap1 (Rno)
- zgc:153704 (zgc:153704): implicated via orthology, IEA based on PTGDS (Hsa)
- foxo3b (forkhead box O3b): marker via orthology, IEA based on Foxo3 (Rno)
- gstp1.2 (glutathione S-transferase pi 1.2): implicated via orthology, IEA based on GSTP1 (Hsa)
- slit2 (slit homolog 2 (Drosophila)): marker via orthology, IEA based on Slit2 (Rno)
- srebf2 (sterol regulatory element binding transcription factor 2): implicated via orthology, IEA based on SREBF2 (Hsa)
- hspd1 (heat shock protein family D (Hsp60) member 1): marker via orthology, IEA based on HSPD1 (Hsa)
- cetp (cholesteryl ester transfer protein, plasma): implicated via orthology, IEA based on CETP (Hsa)
- icam3 (intercellular adhesion molecule 3): marker via orthology, IEA based on Icam1 (Rno)
- sod2 (superoxide dismutase 2, mitochondrial): implicated via orthology, IEA based on SOD2 (Hsa)
- tagln (transgelin): marker via orthology, IEA based on Tagln (Rno)
- tgfb1b (transforming growth factor, beta 1b): marker via orthology, IEA based on TGFB1 (Hsa)
- pcsk5a (proprotein convertase subtilisin/kexin type 5a): marker via orthology, IEA based on Pcsk5 (Rno)
- mmp30 (matrix metallopeptidase 30): marker via orthology, IEA based on Mmp3 (Rno)
- notch3 (notch receptor 3): marker via orthology, IEA based on Notch3 (Rno)
- klf4 (KLF transcription factor 4): implicated via orthology, IEA based on Klf4 (Rno)
- ptgdsa (prostaglandin D2 synthase a): implicated via orthology, IEA based on PTGDS (Hsa)
- ppargc1a (peroxisome proliferator-activated receptor gamma, coactivator 1 alpha): implicated via orthology, IEA based on Ppargc1a (Rno)
- igf1rb (insulin like growth factor 1b receptor): marker via orthology, IEA based on Igf1r (Rno)
- tgfb1a (transforming growth factor, beta 1a): marker via orthology, IEA based on TGFB1 (Hsa), Tgfb1 (Rno)
- pgfb (placental growth factor b): marker via orthology, IEA based on PGF (Hsa)
- gstp1.1 (glutathione S-transferase pi 1.1): implicated via orthology, IEA based on GSTP1 (Hsa)
- pappaa (pregnancy-associated plasma protein A, pappalysin 1a): marker via orthology, IEA based on PAPPA (Hsa)
- jag1b (jagged canonical Notch ligand 1b): marker via orthology, IEA based on Jag1 (Rno)
- ptgdsb.1 (prostaglandin D2 synthase b, tandem duplicate 1): implicated via orthology, IEA based on PTGDS (Hsa)
- mhc1uba (major histocompatibility complex class I UBA): implicated via orthology, IEA based on HFE (Hsa)
- pcsk5b (proprotein convertase subtilisin/kexin type 5b): marker via orthology, IEA based on Pcsk5 (Rno)
- alox12 (arachidonate 12-lipoxygenase): marker via orthology, IEA based on Alox12 (Rno)
- ptpn11a (protein tyrosine phosphatase non-receptor type 11a): marker via orthology, IEA based on Ptpn11 (Rno)

Further genes annotated to more specific terms (25):
mfn2, acta2, timp2b, timp2a, gucy1a1, phactr1, nr1h3, f3a, f3b, actc2, actc1b, mt2, rnf213a, acte1, actb1, mthfr, fabp2, rnf213b, thbd, ano1a, acta1b, actb2, cnp, f2, acta1a

Disease: carotid artery disease
Pathological conditions involving the CAROTID ARTERIES, including the common, internal, and external carotid arteries. ATHEROSCLEROSIS and TRAUMA are relatively frequent causes of carotid artery pathology.
Identifier: DOID:3407
Synonyms: Carotid Arterial Disease; Carotid Arterial Diseases; carotid artery diseases; Carotid Artery Disorder; Carotid Artery Disorders; Carotid Atherosclerotic Disease
Parent terms: is a artery disease; is a cerebrovascular disease
Child terms with annotated genes: carotid stenosis (13); Moyamoya disease (23); carotid artery thrombosis (3)
